# acyl-CoA 6-desaturase activity

Organism: Bos taurus
Source: Gene Ontology annotations
Aspect: molecular function
Evidence codes: IEA electronic annotation

Catalysis of the introduction of a cis double bond at carbon 6 of acyl-CoAs, introducing a new double bond between a pre-existing double bond and the carboxyl-end of the fatty acid. Specific reactions include: (9Z,12Z)-octadecadienoyl-CoA + 2 Fe(II)-[cytochrome b5] + 2 H+ + O2 = (6Z,9Z,12Z)-octadecatrienoyl-CoA + 2 Fe(III)-[cytochrome b5] + 2 H2O; and (9Z,12Z,15Z)-octadecatrienoyl-CoA + 2 Fe(II)-[cytochrome b5] + O2 + 2 H+ = (6Z,9Z,12Z,15Z)-octadecatetraenoyl-CoA + 2 Fe(III)-[cytochrome b5] + 2 H2O.

Genes annotated directly (1):
- FADS2 (fatty acid desaturase 2): enables, IEA

Identifier: GO:0016213
Synonyms: linoleoyl CoA desaturase activity; linoleoyl-CoA desaturase activity; linoleoyl-coenzyme A desaturase activity
Parent terms: is a acyl-CoA desaturase activity
